SH3 domain binding
Homo sapiens, Harmonizome dataset GO Molecular Function Annotations 2023

Interacting selectively and non-covalently with a SH3 domain (Src homology 3) of a protein, small protein modules containing approximately 50 amino acid residues found in a great variety of intracellular or membrane-associated proteins. (Gene Ontology, GO_0017124)

Link: http://amigo.geneontology.org/amigo/term/GO:0017124
Set type: molecular function
Association: gene-molecular function associations from curated gene annotations
Measurement: association by literature curation

Genes (60):
- ABI1 (abl interactor 1)
- ABI2 (abl interactor 2)
- ABI3 (ABI family member 3)
- ABL1 (ABL proto-oncogene 1, non-receptor tyrosine kinase)
- ADAM12 (ADAM metallopeptidase domain 12)
- ADAM15 (ADAM metallopeptidase domain 15)
- ADAM9 (ADAM metallopeptidase domain 9)
- AFAP1 (actin filament associated protein 1)
- AFAP1L1 (actin filament associated protein 1 like 1)
- AFAP1L2 (actin filament associated protein 1 like 2)
- AKAP5 (A-kinase anchoring protein 5)
- ARHGAP27 (Rho GTPase activating protein 27)
- CABYR (calcium binding tyrosine phosphorylation regulated)
- CASP9 (caspase 9)
- CBL (Cbl proto-oncogene)
- CBLB (Cbl proto-oncogene B)
- CBLC (Cbl proto-oncogene C)
- CD2AP (CD2 associated protein)
- CD3E (CD3 epsilon subunit of T-cell receptor complex)
- CNTNAP1 (contactin associated protein 1)
- CRB3 (crumbs cell polarity complex component 3)
- CRK (CRK proto-oncogene, adaptor protein)
- CYBA (cytochrome b-245 alpha chain)
- DAB2IP (DAB2 interacting protein)
- DNM2 (dynamin 2)
- DPYSL3 (dihydropyrimidinase like 3)
- DRD4 (dopamine receptor D4)
- ELMO1 (engulfment and cell motility 1)
- ENAH (ENAH actin regulator)
- ESPN (espin)
- EVL (Enah/Vasp-like)
- GPX1 (glutathione peroxidase 1)
- GRB2 (growth factor receptor bound protein 2)
- KHDRBS1 (KH RNA binding domain containing, signal transduction associated 1)
- LANCL1 (LanC like glutathione S-transferase 1)
- MAPK15 (mitogen-activated protein kinase 15)
- MAPT (microtubule associated protein tau)
- MICAL1 (microtubule associated monooxygenase, calponin and LIM domain containing 1)
- MYPN (myopalladin)
- NCF1 (neutrophil cytosolic factor 1)
- NOXA1 (NADPH oxidase activator 1)
- PLSCR1 (phospholipid scramblase 1)
- PRKN (parkin RBR E3 ubiquitin protein ligase)
- PTPN12 (protein tyrosine phosphatase non-receptor type 12)
- PTPN22 (protein tyrosine phosphatase non-receptor type 22)
- RAD9A (RAD9 checkpoint clamp component A)
- REPS1 (RALBP1 associated Eps domain containing 1)
- RUFY1 (RUN and FYVE domain containing 1)
- RUFY2 (RUN and FYVE domain containing 2)
- SGIP1 (SH3GL interacting endocytic adaptor 1)
- SH3BP2 (SH3 domain binding protein 2)
- SHANK1 (SH3 and multiple ankyrin repeat domains 1)
- SHANK3 (SH3 and multiple ankyrin repeat domains 3)
- SKAP1 (src kinase associated phosphoprotein 1)
- SOCS7 (suppressor of cytokine signaling 7)
- VASP (vasodilator stimulated phosphoprotein)
- WAS (WASP actin nucleation promoting factor)
- WASF2 (WASP family member 2)
- WIPF1 (WAS/WASL interacting protein family member 1)
- ZNF106 (zinc finger protein 106)
